Organism: Homo sapiens
Source: miEAA, miRTarBase mature

microRNAs (2):
- hsa-miR-34a-5p
- hsa-miR-378a-3p

microRNA set: CPT2
